embryonic retina morphogenesis in camera-type eye
Macaca mulatta, Gene Ontology annotations

The process in which the anatomical structure of the retina is generated and organized in a camera-type eye during the embryonic life stage.

Identifier: GO:0060059
Parent terms: is a embryonic morphogenesis; part of retina morphogenesis in camera-type eye
Aspect: biological process
Evidence codes: IEA electronic annotation

Genes annotated directly: involved in, IEA (6):
RBP4 PROX2 LHX1 HIPK2 PROX1 HIPK1
